# BLOC-2 complex binding

Organism: Mus musculus
Source: Gene Ontology annotations
Aspect: molecular function
Evidence codes: IEA electronic annotation; ISO sequence orthology

Binding to a BLOC-2 complex, a protein complex required for the biogenesis of specialized organelles of the endosomal-lysosomal system, such as melanosomes and platelet dense granules.

Genes annotated directly (2):
- Rab38 (RAB38, member RAS oncogene family): enables, IEA; ISO
- Rab32 (RAB32, member RAS oncogene family): enables, ISO

Identifier: GO:0036461
Parent terms: is a protein-containing complex binding
